GO term: proton-transporting V-type ATPase, V0 domain
Species: Rattus norvegicus
Database: Gene Ontology annotations
Description: A protein complex that forms part of a proton-transporting V-type ATPase and mediates proton transport across a membrane. The V0 complex consists of at least four different subunits (a,c,d and e); six or more c subunits form a proton-binding rotor ring.
Identifier: GO:0033179
Parent terms: is a proton-transporting two-sector ATPase complex, proton-transporting domain; part of proton-transporting V-type ATPase complex
Child terms with annotated genes: vacuolar proton-transporting V-type ATPase, V0 domain (10)
Aspect: cellular component
Evidence codes: IEA electronic annotation; ISO sequence orthology

Genes annotated directly (2):
- Atp6v0a2 (ATPase H+ transporting V0 subunit a2): part of, IEA; ISO
- Atp6v0d1 (ATPase H+ transporting V0 subunit D1): part of, IEA; ISO

Genes annotated directly: part of, IEA (8):
- Atp6v0b (ATPase H+ transporting V0 subunit B)
- Atp6v0a1 (ATPase H+ transporting V0 subunit a1)
- Atp6v0e2 (ATPase, H+ transporting V0 subunit e2)
- Atp6v0d2 (ATPase H+ transporting V0 subunit D2)
- Tcirg1 (T-cell immune regulator 1, ATPase H+ transporting V0 subunit A3)
- Atp6v0a4 (ATPase H+ transporting V0 subunit a4)
- Atp6v0c (ATPase H+ transporting V0 subunit C)
- Atp6v0e1 (ATPase H+ transporting V0 subunit e1)

Further genes annotated to more specific terms (3):
- Atp6ap2 (ATPase H+ transporting accessory protein 2)
- Bacc1 (BPTF associated chromatin complex component 1)
- Rnasek (ribonuclease K)
